B-WICH complex
Macaca mulatta, Gene Ontology annotations

A chromatin remodeling complex that positively regulates histone H3 acetylation, in particular H3K9, by recruiting histone acetyltransferases to rDNA gene regions. Located in the nucleolus where it assembles on RNA Polymerase I (Pol I) and possibly on RNA Polymerase III (Pol III) promoter and coding regions during early G1 phase and activates the post-initiation phases of Pol I transcription. May also activate RNA Polymerase II (Pol II) gene transcription. In mammals, B-WICH contains the WICH complex core of BAZ1B and SMARCA5, additional protein subunits and possibly rRNAs. Although it contains several catalytic subunits it is not clear which functions are carried out by the complex itself.

Identifier: GO:0110016
Parent terms: is a SWI/SNF superfamily-type complex; part of nucleolus
Aspect: cellular component
Evidence codes: IBA biological aspect of ancestor; IEA electronic annotation

Genes annotated directly (1):
- DEK (DEK proto-oncogene): part of, IBA; IEA

Genes annotated directly: part of, IEA (6):
DDX21, SMARCA5, SF3B1, ERCC6, MYBBP1A, BAZ1B
